# H1F0

Organism: Homo sapiens
Source: miEAA, miRTarBase mature

microRNAs (50):
- hsa-miR-376a-5p
- hsa-miR-3609
- hsa-miR-6127
- hsa-miR-509-3p
- hsa-miR-4510
- hsa-let-7a-5p
- hsa-miR-186-5p
- hsa-miR-1915-5p
- hsa-miR-1298-5p
- hsa-miR-520h
- hsa-miR-515-5p
- hsa-miR-520g-3p
- hsa-miR-676-5p
- hsa-miR-3973
- hsa-miR-6876-3p
- hsa-miR-502-5p
- hsa-miR-122-5p
- hsa-miR-494-5p
- hsa-miR-181a-5p
- hsa-miR-744-3p
- hsa-miR-93-5p
- hsa-miR-626
- hsa-miR-3928-3p
- hsa-miR-423-3p
- hsa-miR-6133
- hsa-miR-548ah-5p
- hsa-miR-4760-5p
- hsa-miR-4779
- hsa-miR-4669
- hsa-miR-615-3p
- hsa-miR-1249-5p
- hsa-miR-3915
- hsa-miR-181d-5p
- hsa-miR-3148
- hsa-miR-519e-5p
- hsa-miR-6841-3p
- hsa-miR-484
- hsa-miR-181c-5p
- hsa-miR-181b-5p
- hsa-miR-766-3p
- hsa-miR-4262
- hsa-miR-6129
- hsa-miR-410-5p
- hsa-miR-3925-3p
- hsa-miR-8061
- hsa-miR-6870-3p
- hsa-miR-323b-5p
- hsa-miR-664a-3p
- hsa-miR-6797-5p
- hsa-miR-6130
